Organism: Homo sapiens
Source: Harmonizome dataset GO Biological Process Annotations 2015
Set type: biological process

Genes (9):
- CYP11A1 (cytochrome P450 family 11 subfamily A member 1)
- HSD17B7 (hydroxysteroid 17-beta dehydrogenase 7)
- CYP19A1 (cytochrome P450 family 19 subfamily A member 1)
- HSD3B1 (hydroxy-delta-5-steroid dehydrogenase, 3 beta- and steroid delta-isomerase 1)
- HSD17B8 (hydroxysteroid 17-beta dehydrogenase 8)
- HSD17B12 (hydroxysteroid 17-beta dehydrogenase 12)
- RDH8 (retinol dehydrogenase 8)
- STAR (steroidogenic acute regulatory protein)
- HSD17B1 (hydroxysteroid 17-beta dehydrogenase 1)

Set: estrogen biosynthetic process
The chemical reactions and pathways resulting in the formation of estrogens, C18 steroid hormones that can stimulate the development of female sexual characteristics. Also found in plants. (Gene Ontology, GO_0006703)
Link: http://amigo.geneontology.org/amigo/term/GO:0006703
